17638873-Table1a
Homo sapiens, Harmonizome dataset GeneSigDB Published Gene Signatures

Study: PMID:17638873
Link: http://genesigdb.org/genesigdb/signaturedetail.jsp?signatureId=17638873-Table1a
Set type: PubMedID
Association: gene-PubMedID associations by PubMedID of publication reporting gene signature
Measurement: association by data aggregation

Genes (17):
ARHGAP4, BRCA2, CDK4, CDKN2A, FOXD1, FUBP1, IRS4, MDM2, RACGAP1, RAD1, RAD17, RBL1, RRM2, TOP2A, TYMS, UBE2B, ZIC1
